Organism: Xenopus laevis
Source: Gene Ontology annotations
Aspect: biological process
Evidence codes: IEA electronic annotation

Genes annotated directly (2):
- cep192.L (centrosomal protein 192kDa L homeolog): acts upstream of or within, IEA
- pcm1.L (pericentriolar material 1 L homeolog): acts upstream of or within, IEA

GO term: protein localization to centrosome
A process in which a protein is transported to, or maintained at, the centrosome.
Identifier: GO:0071539
Synonyms: protein localisation to centrosome
Parent terms: is a protein localization to microtubule organizing center
